microRNA set: Hes1
Species: Mus musculus
Database: miEAA, miRTarBase mature

microRNAs (5):
- mmu-miR-146a-5p
- mmu-miR-1a-3p
- mmu-miR-23b-3p
- mmu-miR-7b-5p
- mmu-miR-9-5p
